Organism: Bos taurus
Source: Gene Ontology annotations
Aspect: molecular function
Evidence codes: IEA electronic annotation

Genes annotated directly (1):
- UAP1 (UDP-N-acetylglucosamine pyrophosphorylase 1): enables, IEA

GO term: UDP-N-acetylgalactosamine diphosphorylase activity
Catalysis of the reaction: UTP + N-acetyl-alpha-D-galactosamine 1-phosphate = diphosphate + UDP-N-acetyl-D-galactosamine.
Identifier: GO:0052630
Synonyms: N-acetylgalactosamine 1-phosphate uridylyltransferase; N-acetylgalactosamine-1-phosphate uridyltransferase activity; UDP-acetylgalactosamine pyrophosphorylase activity; UDP-GalNAc pyrophosphorylase activity; UDP-N-acetylgalactosamine pyrophosphorylase activity; uridine diphosphate-N-acetylgalactosamine pyrophosphorylase activity
Parent terms: is a uridylyltransferase activity
